# MP_INCREASED_ATRETIC_OVARIAN_FOLLICLE_NUMBER

Organism: Mus musculus
Source: MSigDB 2026.2.Mm, Mammalian Phenotype Ontology

increase in the number of degenerated immature ovarian follicles

Members (28):
Abhd2, Acvr2a, Bax, Bmi1, Casp3, Cdkn1c, Cpeb3, Crybb2, Esr1, Esr2, Fhl2, Fmr1, Fos, Foxl2, Foxo3, Fst, Gnrhr, Irs2, Kiss1r, Nlrp2, Nr2c2, Prkaa1, Scaper, Sox3, Taf4b,
Tmco1, Vgf, Wdr11

Exact source: MP:0031239
